# GO0009117 nucleotide metabolic process

Organism: Homo sapiens
Source: miEAA, miRWalk GO mature

microRNAs (25):
hsa-let-7a-5p, hsa-let-7b-5p, hsa-let-7d-5p, hsa-miR-106a-5p, hsa-miR-122-5p, hsa-miR-1229-3p, hsa-miR-124-3p, hsa-miR-143-3p, hsa-miR-16-5p, hsa-miR-17-5p, hsa-miR-193b-3p, hsa-miR-196a-5p, hsa-miR-217-5p, hsa-miR-30a-5p, hsa-miR-30c-5p, hsa-miR-320a-3p, hsa-miR-331-3p, hsa-miR-346, hsa-miR-34a-5p, hsa-miR-375-3p, hsa-miR-625-5p, hsa-miR-877-3p, hsa-miR-92a-3p, hsa-miR-92b-3p, hsa-miR-98-5p
